Organism: Homo sapiens
Source: miEAA, NPInter mature

microRNAs (1):
hsa-miR-106a-3p

microRNA set: RP11-874J12.1
